# monoamine oxidase activity

Organism: Bos taurus
Source: Gene Ontology annotations
Aspect: molecular function
Evidence codes: IBA biological aspect of ancestor; IEA electronic annotation; ISS sequence or structural similarity

Catalysis of the reaction: RCH2NHR' + H2O + O2 = RCHO + R'NH2 + H2O2.

Genes annotated directly (2):
- MAOA (monoamine oxidase A): enables, IEA; ISS; IBA
- MAOB (monoamine oxidase B): enables, IEA; IBA; ISS

Further genes annotated to more specific terms (10):
- AOC1 (amine oxidase copper containing 1)
- AOC2 (amine oxidase copper containing 2)
- AOC3 (amine oxidase copper containing 3)
- DAO (D-amino acid oxidase)
- DDO (D-aspartate oxidase)
- F1MZA0
- IL4I1 (interleukin 4 induced 1)
- LOC100138645 (primary amine oxidase, liver isozyme)
- O46406
- SAO (amine oxidase, copper containing 3)

Identifier: GO:0097621
Synonyms: amine:oxygen oxidoreductase (deaminating) activity
Parent terms: is a oxidoreductase activity, acting on the CH-NH2 group of donors, oxygen as acceptor
Child terms with annotated genes: primary methylamine oxidase activity (12)
